zinc:bicarbonate symporter activity
Macaca mulatta, Gene Ontology annotations

Enables the transfer of a solute or solutes from one side of a membrane to the other according to the reaction: zinc(out) + HCO3-(out) = zinc(in) + HCO3-(in).

Identifier: GO:0140412
Synonyms: zinc:hydrogencarbonate symporter activity
Parent terms: is a zinc ion transmembrane transporter activity; is a monoatomic cation:bicarbonate symporter activity
Aspect: molecular function
Evidence codes: IEA electronic annotation

Genes annotated directly (1):
- SLC39A8 (solute carrier family 39 member 8): enables, IEA
